Organism: Rattus norvegicus
Source: Gene Ontology annotations
Aspect: biological process
Evidence codes: ISO sequence orthology

Genes annotated directly (1):
- Hnf1b (HNF1 homeobox B): acts upstream of or within, ISO

Further genes annotated to more specific terms (5):
- Fgf1 (fibroblast growth factor 1)
- Fmn1 (formin 1)
- Kif26b (kinesin family member 26B)
- Lzts2 (leucine zipper tumor suppressor 2)
- Sall1 (spalt-like transcription factor 1)

GO term: ureteric bud elongation
The developmental growth in which the ureteric bud grows along its axis beginning with the growth of the primary ureteric bud and ending when the branches of the bud have elongated.
Identifier: GO:0060677
Parent terms: is a developmental growth involved in morphogenesis; part of ureteric bud morphogenesis
Child terms with annotated genes: branch elongation involved in ureteric bud branching (1); primary ureteric bud growth (1); ureteric bud invasion (3)
